Organism: Mus musculus
Source: Alliance of Genome Resources disease annotations
Evidence codes: IEA electronic annotation; TAS traceable author statement

Associated genes (1):
- Grk1 (G protein-coupled receptor kinase 1): implicated, TAS (Grk1<tm1Citb>) PMID:10097103 | implicated via orthology, IEA based on GRK1 (Hsa)

Disease: Oguchi disease-2
A congenital stationary night blindness characterized by congenital static night blindness, a golden or gray-white discoloration of the fundus that disappears in the dark-adapted state and typically normal function of all other visual functions that has material basis in homozygous mutation in the GRK1 gene on chromosome 13q34.
Identifier: DOID:0110713
Synonyms: congenital stationary night blindness Oguchi type 2; CSNBO2; GRK1-RELATED DISORDERS
Parent terms: is a congenital stationary night blindness; is a autosomal recessive disease
